regulation of nucleocytoplasmic transport
Macaca mulatta, Gene Ontology annotations

Any process that modulates the frequency, rate or extent of the directed movement of substances between the nucleus and the cytoplasm.

Identifier: GO:0046822
Parent terms: is a regulation of intracellular transport
Regulates: regulates nucleocytoplasmic transport
Child terms with annotated genes: regulation of protein import into nucleus (38); negative regulation of nucleocytoplasmic transport (18); positive regulation of nucleocytoplasmic transport (43); regulation of protein export from nucleus (22); regulation of RNA export from nucleus (12); regulation of ribosomal subunit export from nucleus (1)
Aspect: biological process
Evidence codes: IEA electronic annotation

Genes annotated directly (3):
- MX2 (MX dynamin like GTPase 2): involved in, IEA
- NUP214 (nucleoporin 214): involved in, IEA
- TMEM53 (transmembrane protein 53): involved in, IEA

Further genes annotated to more specific terms (70):
AKAP8L, AKT1, APOD, BAG3, BARD1, CAMK1, CD36, CDH1, CHP1, CHP2, CPSF6, DDX39A, DHX9, DMAP1, ECT2, EMD, EP300, FAM76B, FERMT1, FLNA, FRAT1, GAS6, GSK3B, HCLS1, HDAC3,
HHEX, HYAL2, IPO5, IWS1, JUP, KHDRBS1, LEP, MAVS, MDFIC, MLLT6, NEDD4, NFKBIA, NSUN2, NUP153, PARK7, PIK3R1, PIK3R2, PRKCD, PRKD1, PRP4K, PTPN14, PTPN22, RAB23, RANGAP1, RAPGEF3,
RBM22, RIOK2, SETD2, SFN, SIRT6, SIRT7, SP100, TARDBP, TGFB1, TPR, TRIM28, UBR5, UFM1, UHMK1, WNK1, XPO4, YWHAB, YWHAE, ZC3H12A, ZPR1
